# calcitonin family receptor activity

Organism: Caenorhabditis elegans
Source: Gene Ontology annotations
Aspect: molecular function
Evidence codes: IMP mutant phenotype

Combining with any member of the calcitonin family (e.g. adrenomedullin, adrenomedullin 2 (intermedin), amylin, calcitonin and calcitonin gene-related peptides (CGRPs)) to initiate a change in cell activity.

Genes annotated directly (1):
- pdfr-1 (Calcitonin receptor-like protein 1): enables, IMP PMID:18390545

Identifier: GO:0097642
Parent terms: is a G protein-coupled peptide receptor activity
Child terms with annotated genes: calcitonin receptor activity (1)
